Drug targets in DrugBank (Homo sapiens), drug, status and target genes

(3Z)-N,N-DIMETHYL-2-OXO-3-(4,5,6,7-TETRAHYDRO-1H-INDOL-2-YLMETHYLIDENE)-2,3-DIHYDRO-1H-INDOLE-5-SULFONAMIDE (experimental): CALM1, AURKC, AURKB, SRC, PRKAA1, PRKAG1, LCK, PRKAB1, CAMK2D
Deacetoxyvinzolidine (experimental): CALM1
Prenylamine (approved, withdrawn): CALM1, MYLK2
Aprindine (experimental): CALM3, CALM2, CALM1, SCN5A
Halofantrine (approved): CALM3, CALM2, KCNH2, CALM1
Trimethyllysine (experimental): CALM3, CALM2, CALM1, CYCS
tert-butanol (experimental): CALM3, CALM2, RNASE1, METAP2, CALM1, TPI1
ADX-10061 (status not stated): CALY
DAS-431 IV (status not stated): CALY
SU-11652 (experimental): CAMK1G, KDR, PDGFRB, FLT1, PDGFRA
(2Z,3E)-2,3'-biindole-2',3(1H,1'H)-dione 3-{O-[(3R)-3,4-dihydroxybutyl]oxime} (experimental): CAMK2A, CDK16
[4-({4-[(5-cyclopropyl-1H-pyrazol-3-yl)amino]-6-(methylamino)pyrimidin-2-yl}amino)phenyl]acetonitrile (experimental): CAMK2B
1-tert-butyl-3-(3-methylbenzyl)-1H-pyrazolo[3,4-d]pyrimidin-4-amine (experimental): CAMK2G
Bosutinib (approved): CAMK2G, TEC, SLK, MAP2K1, FGR, SRC, MAP2K2, ABL1, LYN, MAP3K2, HCK
Rimacalib (status not stated): CAMK2G, CAMK2B, CAMK2D, CAMK2A
3-({[(3S)-3,4-dihydroxybutyl]oxy}amino)-1H,2'H-2,3'-biindol-2'-one (experimental): CAMK4, GSK3B
Alisporivir (status not stated): CAMLG
SCY-635 (status not stated): CAMLG
Voclosporin (approved): CAMLG, PPP3R2, PPP3CA, PPP3R1
Selenocysteine (experimental): CAMP, NME1
Phosphomethylphosphonic acid guanosyl ester (experimental): CANT1
(2S)-4-METHYL-2-(3-PHENYLTHIOUREIDO)-N-((3S)-TETRAHYDRO-2-HYDROXY-3-FURANYL)PENTANAMIDE (experimental): CAPN1
4-[[(2S)-2-[[(2S)-3-Carboxy-2-hydroxypropanoyl]amino]-4-methylpentanoyl]amino]butyl-(diaminomethylidene)azanium (experimental): CAPN1
N-[(benzyloxy)carbonyl]-L-leucyl-N-[(1S)-3-fluoro-1-(4-hydroxybenzyl)-2-oxopropyl]-L-leucinamide (experimental): CAPN1
Undecylenic acid (approved): CAPN1
Aloxistatin (status not stated): CAPN2, CTSG
Bithionol (approved, withdrawn): CAPN2, ESR1, ESR2, MCL1
L-aminocarnityl-succinyl-leucyl-argininal-diethylacetal (status not stated): CAPN3
PD150606 (experimental): CAPNS1
1-METHYL-3-TRIFLUOROMETHYL-1H-THIENO[2,3-C]PYRAZOLE-5-CARBOXYLIC ACID (2-MERCAPTO-ETHYL)-AMIDE (experimental): CASP1
3-{6-[(8-HYDROXY-QUINOLINE-2-CARBONYL)-AMINO]-2-THIOPHEN-2-YL-HEXANOYLAMINO}-4-OXO-BUTYRI ACID (experimental): CASP1
Emricasan (status not stated): CASP1, CASP3, CASP7
LAX-101 (status not stated): CASP1, PLD1
Minocycline (approved): CASP1, MAPK1, NOS2, CYCS, CASP3, MMP9, VEGFA, IL1B, ALOX5
Nivocasan (status not stated): CASP1
Pralnacasan (status not stated): CASP1
VX-765 (status not stated): CASP1, IL1B
Z-Val-Ala-Asp fluoromethyl ketone (experimental): CASP1
(1S)-1-(3-chlorophenyl)-2-oxo-2-[(1,3,4-trioxo-1,2,3,4-tetrahydroisoquinolin-5-yl)amino]ethyl acetate (experimental): CASP3
(1S)-2-oxo-1-phenyl-2-[(1,3,4-trioxo-1,2,3,4-tetrahydroisoquinolin-5-yl)amino]ethyl acetate (experimental): CASP3
